cel-miR-799
Caenorhabditis elegans, TargetScan Worm 6.2

Method: predicted from conserved seed matches in 3' UTRs; 8mer sites are usually the strongest, then 7mer-m8 and 7mer-A1

Predicted targets with a conserved site (25):
vab-3 F53B1.3 F41C3.2 acl-4 ptr-21 ceh-1 C51E3.9 F11C1.1 gly-19 bcat-1 gmap-2 cah-3 F45D3.4 cutl-15 dpy-11 tyra-2 slc-25A29 eva-1 Y57G11B.2 rnt-1 bar-1 lin-39 Y97E10C.1 tbc-13 E01G6.2
